microRNA family (representative): cel-miR-245
Species: Caenorhabditis elegans
Database: TargetScan Worm 6.2
Method: predicted from conserved seed matches in 3' UTRs; 8mer sites are usually the strongest, then 7mer-m8 and 7mer-A1

Predicted targets with a conserved site (76):
- acly-1 (putative ATP-citrate synthase)
- aha-1 (Aryl hydrocarbon receptor nuclear translocator homolog)
- ajm-1 (Apical junction molecule;Apical junction molecule ajm-1)
- appg-1 (Activated in Blocked Unfolded protein response;Cysteine rich repeat-containing domain protein)
- avr-14 (Ig-like domain-containing protein;Neurotransmitter-gated ion-channel ligand-binding domain-containing protein)
- C03H12.1 (PITH domain-containing protein;Thioredoxin domain-containing protein)
- C04F12.8 (Protein-tyrosine-phosphatase)
- C05A9.2 (Syndecan)
- cam-1 (Tyrosine-protein kinase receptor cam-1)
- cdk-14 (Protein kinase domain-containing protein)
- cey-1 (CSD domain-containing protein)
- cfz-2 (Frizzled-2)
- cla-1 (Protein clarinet)
- cyb-1 (G2/mitotic-specific cyclin-B1)
- D1054.9 (DUF148 domain-containing protein;Mucin-5AC;Prion-like-(Q/N-rich)-domain-bearing protein)
- eff-1 (Protein kinase domain-containing protein)
- egl-13 (HMG box domain-containing protein;Transcription factor egl-13)
- F35G2.1 (Sulfhydryl oxidase)
- F35H12.6 (Movement protein)
- F38H4.3 (BMERB domain-containing protein)
- F40F9.10 (tRNA(Phe) (4-demethylwyosine(37)-C(7)) aminocarboxypropyltransferase)
- F42H10.3 (LIM and SH3 domain protein F42H10.3)
- F53C11.5 (USP domain-containing protein;Zf-C3H1 domain-containing protein)
- F54G2.1 (BAI1-associated protein 3)
- F58H1.5 (Conserved plasma membrane protein)
- glr-8 (Ionotropic glutamate receptor L-glutamate and glycine-binding domain-containing protein)
- gly-6 (Ricin B lectin domain-containing protein;putative N-acetylgalactosaminyltransferase 6)
- ifb-1 (Intermediate filament protein ifb-1)
- K04C2.8 (uncharacterized protein)
- K05F1.6 (Major facilitator superfamily (MFS) profile domain-containing protein)
- klp-3 (Kinesin-like protein;Kinesin-like protein klp-3)
- lec-3 (32 kDa beta-galactoside-binding lectin lec-3;Galectin;gaLECtin)
- lgc-49 (Ligand-Gated ion Channel)
- lim-9 (LIM domain protein;LIM zinc-binding domain-containing protein;Protein espinas)
- lon-2 (LONg)
- M60.4 (MARVEL domain-containing protein)
- marc-5 (RING-CH-type domain-containing protein)
- mca-1 (Plasma membrane calcium-transporting ATPase mca-1)
- msi-1 (RNA-binding protein Musashi homolog 1)
- nep-26 (Neprilysin)
- nhr-23 (Nuclear hormone receptor family member nhr-23)
- panl-3 (PAN2-PAN3 deadenylation complex subunit PAN3)
- pat-3 (Integrin beta pat-3)
- pde-4 (Phosphodiesterase;putative 3',5'-cyclic-AMP phosphodiesterase pde-4)
- pop-1 (Protein pop-1)
- pqn-13 (Prion-like-(Q/N-rich)-domain-bearing protein)
- pqn-73 (Prion-like-(Q/N-rich)-domain-bearing protein)
- prk-2 (Serine/threonine-protein kinase prk-2)
- prmn-1 (PRoMiNin (5-transmembrane domain glycoprotein) homolog)
- R02E12.5 (Zgc:)
- ras-1 (R-RAS related)
- rfgp-2 (ARF GTPase activating Protein)
- rsbp-1 (Abi_C domain-containing protein)
- sqt-3 (Collagen triple helix repeat protein;Cuticle collagen 1)
- sto-4 (Stomatin-4)
- swan-2 (WD_REPEATS_REGION domain-containing protein)
- sym-2 (RNA-binding protein sym-2;RRM domain-containing protein)
- T01H3.3 (MFS domain-containing protein)
- T03G11.9 (MARVEL domain-containing protein)
- T04C9.1 (Rho GTPase-activating protein 26;SH3 domain-containing protein)
- T05B4.13 (ShKT domain-containing protein)
- T10B5.4 (N-acetyltransferase domain-containing protein;aralkylamine N-acetyltransferase)
- T12A7.2 (EGF-like domain-containing protein)
- T20D3.11
- T28B11.1 (F-box domain-containing protein)
- T28D9.1 (uncharacterized protein)
- tppp-1 (Tubulin polymerization-promoting protein homolog)
- tsp-21 (Tetraspanin-21)
- unc-43 (Calcium/calmodulin-dependent protein kinase II association-domain domain-containing protein;Calcium/calmodulin-dependent protein kinase type II)
- unc-97 (LIM domain-containing protein unc-97)
- W05H9.3 (ncRNA)
- Y57G11B.2 (Activin_recp domain-containing protein)
- Y65B4BL.1 (uncharacterized protein)
- Y71H2AL.2 (CX domain-containing protein)
- zag-1 (Zinc finger E-box-binding homeobox protein zag-1)
- ZK1067.4 (Transmembrane protein 151 homolog)
